Organism: Homo sapiens
Source: Enrichr library DepMap CRISPR GeneDependency CellLines 2023
Set type: genes whose CRISPR knockout reduces the fitness of a cancer cell line
Resource: https://depmap.org/

Genes (390):
ENO1, C18ORF21, MRPL16, NUP58, PRDM10, TRAF2, PDCD6, OTUD5, CIT, LST1, PKN2, CD151, NSMCE2, GOLT1B, HNF1B, PXN, NDUFB8, LCMT1, MARCHF5, USP15, BIRC6, NCKAP1, AIFM1, NAA35, YEATS2,
CYLD, VPS4B, COX6C, LDB1, MEIOC, CHMP1A, MBTPS2, PRKCI, FKBP10, KLF10, REV3L, ORC3, RDM1, PC, MEX3A, UBA6, PARP1, PTDSS1, TUBG2, PARS2, DNAJB6, C9orf78, SMS, EFR3A, OR4D2,
TEAD1, FGFR1OP2, NDUFA2, NUTM2A, CARM1, TRIT1, OR2T2, DOCK5, CAPRIN1, ZFP69, RGP1, GPATCH1, CNOT11, MAP3K11, GART, TLN1, MIOS, LIAS, FOSL1, OR4D9, OR4C46, ARID2, FZD5, DICER1, EPOP,
TRNAU1AP, PDSS1, BAP1, ZFP36L1, KRT31, IPPK, C17orf58, LRRC37A3, TEAD3, PRRC2A, RAPGEFL1, ASNS, NDUFV1, IMPDH2, PEX6, ATXN10, DDI2, KAT6A, VPS4A, NDUFA13, MLX, SIGLEC11, ACOX1, PEX1, KRT10,
TRAF3, USP18, DAP, TNPO1, CSDE1, SRC, ANKRD49, TP53BP2, STK40, MECOM, DPM3, CTNNA1, SETD2, CYFIP1, RAB6A, DLST, DDA1, SFTA2, VPS36, UBE2H, ICE2, UBR5, RCOR1, FUBP1, SLC2A1,
UBE2Z, AASDHPPT, UBE2R2, DNAI7, MESD, CD276, MIMS1, EHMT2, INTS10, NDUFA9, KIF14, VEZF1, NDUFS1, EXOC8, WNK4, NSMCE1, TCERG1, PFAS, SPATA31A7, ZFAND5, KRT33A, COA7, EIF5AL1, VCL, UFM1,
EIF2AK4, MIEN1, NDUFV2, COQ7, NASP, STAT5A, FBXO11, COA6, BRAT1, NDUFAF7, CLK2, FH, RPRD2, DLG5, RARS2, ISYNA1, GOLGA8R, TDG, FAF2, UCHL5, NDUFA8, CAB39, TM2D3, IMMT, CDK6,
GLMN, FIG4, ACACA, UXS1, KMT2B, SUGP2, IGLON5, SLC25A41, COQ8B, TNS3, TIMM17A, GET4, SPMAP1, JUP, MRE11, VEZT, NDUFB6, SDHAF2, USE1, NDE1, CASC3, COP1, RSAD1, RABL2A, SETD5,
FADD, INTS14, CA5A, STUB1, KRAS, ITGB1, TSEN34, INHBE, KMT2D, NSUN4, XYLT2, FLII, UFC1, MSL1, VAC14, COG4, ELMO3, NDUFS2, ELAVL1, CYC1, FERMT2, DPH1, GSDMB, FDX1, INTS15,
PGP, GATAD2A, CFAP97D1, RBM10, MBTD1, COX5B, CTNNB1, WWTR1, ATIC, SPAG7, MRPL50, ZZZ3, LSM14A, LRRC3C, OR4K1, ZC3H13, ZC3H3, PIAS1, GSDMA, QRSL1, PITRM1, ADAT3, CBX1, UBA5, ABCD1,
INTS13, KRTAP4-3, RANBP1, HSBP1, RASSF8, PPME1, WDR26, CHTOP, HNRNPA1L2, CTBP2, ADAM11, LENG8, CDK5RAP3, NDUFS3, SDHB, SPATA31A3, ZNF217, TMSB10, OR6C6, WDR59, UBE2K, NGLY1, THAP5, CTAGE9, THRAP3,
UAP1, COA5, TIMM8A, RNF168, DDN, COX6B1, TKT, ANKRD11, NME2, NACA2, P3H4, CEPT1, GOLGA6L6, MICOS10, ITGA3, ERBB2, AQP7, CS, MED25, IRF2BP2, UFL1, NPEPPS, KRTAP4-8, NR2C2AP, COX19,
HIGD2A, ISCA1, SREBF1, UBE2V1, LARP4, DLD, TM2D2, PDCD6IP, CYP4F11, KLHL11, PCNX3, COQ2, SDHA, MARK2, TUBE1, PTP4A2, UBALD1, NDUFA1, CAND1, CCDC137, FASN, DIAPH3, DDX1, CPAMD8, CAD,
AOC3, NFE2L3, HSD17B4, GTF3C6, SOX9, PNISR, TCF7L2, RAB10, SMG8, EPC1, PTPN1, SPRING1, PGM3, ZRANB2, SLMAP, ELF2, ERBB3, CUL2, ILK, OR7G2, WDR73, IDH3A, PIK3CA, DET1, COASY,
PPP6C, PARD6B, KATNB1, MICOS13, SLC22A25, RTN4IP1, TWF1, RELA, PLEKHM1, STRIP1, CERS2, PTK2, PSMG1, RBM15, EAF1, RFK, AHCYL1, IPO5, METTL1, HAP1, GCN1, TSC22D2, YTHDF2, BTAF1, CCDC6,
SCYL1, SLC7A1, MRPS35, RRAGC, NDUFA6, DROSHA, ZNF91, ACSL3, MTRF1L, NDUFA10, COQ6, UBE2S, GOLGA6B, TMUB2, WFIKKN2

Gene set: CFPAC-1
